Organism: Rattus norvegicus
Source: Alliance of Genome Resources disease annotations
Evidence codes: IEA electronic annotation

Associated genes (1):
- Cit (citron rho-interacting serine/threonine kinase): implicated via orthology, IEA based on CIT (Hsa)

Disease: primary autosomal recessive microcephaly 17
A primary autosomal recessive microcephaly that has material basis in homozygous or compound heterozygous mutation in the CIT gene on chromosome 12q24.
Identifier: DOID:0070288
Synonyms: CIT-RELATED CONDITION; MCPH17
Parent terms: is a autosomal recessive primary microcephaly
